GOBP_ENDOTHELIAL_CELL_DEVELOPMENT
Mus musculus, MSigDB 2026.2.Mm, GO biological process

endothelial cell development

Exact source: GO:0001885

Members (77):
Cnmd, Met, Gm45837, Rap2c, Robo4, S1pr2, Id1, Ezr, Pecam1, Rock1, Cldn3, Hpse, Clic4, Add1, Dicer1, Hapln2, Magi1, Agt, Msn, Tjp3, Arhgef26, Cldn1, Tnfrsf1a, Sox18, Rap1a,
Ccm2, Plod3, Rapgef3, Vcl, Tnmd, Afdn, Plcb1, Rapgef2, Rdx, Il1b, Ptprs, Col18a1, Dmd, Ppp1r16b, Myadm, Gpx1, Rap1b, Zdhhc21, Dsp, Tjp1, Cdh5, Ubiad1, S1pr3, Vezf1, Heg1,
Amotl2, Fasn, Marveld2, Vegfa, Rock2, Tnf, Abcb1b, Pde4d, Hoxa13, Notch4, Cul3, Proc, Kctd10, Tjp2, Foxp3, F11r, Akap11, Rhob, Ift88, Ikbkb, Cldn5, Myd88, Rapgef1, Icam1, Mir874,
F2rl1, Stc1
